Transcription factor: Arid3a (AT-rich interaction domain 3A)
Organism: Mus musculus
Source: TFLink, small- and large-scale evidence (part 2 of 3)

Targets, continued:
Npm1, Rbp7, Shb, Phyhipl, Soat1, Ctu2, Rbm6, Mrpl32, Dvl2, Ndufa10, Abraxas1, Tmcc1, Asb15, Actn1, Atp6v0a2, Ndufb3, Ppm1b, Zbtb39, Tmtc3, Cct3, Aip, Gjc1, Wdr83, Poc1a, Mgat5b,
Tefm, Trappc14, Unc45a, Myo6, Zcchc4, Smad7, Myo1d, Fahd2a, Paxip1, Socs3, Arhgap23, Sec22a, Lhb, Kat6b, Clk2, Tdrd3, Setd6, Igsf9b, Serinc3, Pdzrn3, Rnf26, Usp48, P2ry2, Oxld1, Nfe2l1,
Mpzl2, Pepd, Crb1, Mapk13, Nfat5, Hoxd8, Odc1, Aak1, Primpol, Dtnbp1, Fbxo21, Tbc1d7, Katnal1, Klhdc8b, Crlf3, Tgfb3, Anxa11, Atp8b5, Map4, Gtf2e1, Snupn, Cd59b, Clba1, Cycs, Mon2,
Wdfy1, Pdcd6, Hrh2, Bub1b, Dnaja3, Slc60a2b, Paqr4, Tln1, Rbm27, Trip4, Phlda1, Tmem216, Aldh3a2, St3gal2, Med28, Gcsh, Dcbld1, Lamb2, Ehd1, Ap1g1, Uqcrq, Cdk12, Arrdc3, Tex261, Xrcc6,
Tgm1, Prpf6, Zfp800, Hdc, Ptgfrn, Pcdhgb1, Zfp951, Mlst8, Syngr1, 6430550D23Rik, Armc5, 2210418O10Rik, 9130230L23Rik, Tmem150a, Pno1, Fbxo30, Svbp, Nipsnap3b, Lmcd1, Hnrnph3, Wrap53, Pih1d2, Mlycd, Ube2g1, Mios,
Ogfod2, Cdk5r1, Ston2, Mmgt2, Banf1, Zfp593, Anapc5, Bckdha, Bard1, Ptk2, Vps37b, Kif3b, Tcp11, Pex14, Tsen2, Nol9, Synm, Cr2, Zfp408, Xtbd1, Surf2, Eml6, Dtx3l, Arl1, Mtnd1,
Usp46, Rfx4, Tcea2, Adgre5, Tlcd3a, Utf1, Pigt, Lmln, Cisd2, Ppat, Tmem219, Nxn, Ntn1, Tomm40l, Ythdc1, Cpne1, Ift46, Washc1, Pcp4, Ccdc71, Nudt9, Szrd1, Traf3, Cuta, Swsap1,
Phf7, Nop53, Pdcd11, Tmem260, Fdx2, Mlec, Cth, Prrg4, Rnf166, Banp, Gm9936, Pcdhga3, Trim37, Rpl13, Ccnb2, Slc48a1, Stxbp5, Zxdc, Cul4b, Nmbr, Ankrd13c, Rnasek, Ctsd, Zfp819, Atg7,
Mtrex, Gm42791, Sec14l2, Thoc2, Cyp39a1, Cetn2, Tsen54, C1ql4, Golm2, Rgs5, Atf4, Tmem161b, Stx18, Syf2, Ptpn13, Cul3, Tpi1, Hexa, Cdkal1, Mrpl44, Zfas1, BC053393, Mc5r, Gm10190, Adamts17,
Esrra, Lpar2, Ncoa4, Efcab14, Chmp2a, Ndufaf1, Fyco1, Gm14410, Os9, Fancd2os, Foxo6, Tbca, Dtx2, Pdcd2l, Nfatc3, Mrps25, Mrgpre, Rnf24, Actr2, Cers6, Rfk, Rfx2, Oxr1, Uchl3, Sacs,
Dtx1, Fhod3, Alg9, Thg1l, Ezh1, Opa3, Plcd3, Hlcs, Bmp6, Aacs, Clca4b, Sh3bgrl, Bms1, Xrn1, Slc38a9, Rab4b, Pard6b, Agpat1, Mknk2, Bnip3l, Cyb561d2, Eif3i, Pole3, Mapk7, Scarb1,
Mapkapk3, Cracd, Fbxo33, Gm26920, Cep41, Stam, Exoc7, Tbc1d19, Ddx47, Scp2, Agrp, Shpk, Zfp791, Diaph1, Cog2, Pxk, Ece1, Mtco1, Tango2, Cdk19, Ift74, Dus1l, Klf15, Anxa9, Zfp160,
Il17rd, Lnx1, Tnks, Psmb3, Slc25a16, Zfp61, C2cd4b, Ccdc74a, Slc12a4, Tmbim4, Zmynd12, Rarb, Zbtb24, Maea, Taar2, Nherf1, Dnai4, Cpd, Scamp2, Rreb1, Fnbp1, Trabd, Cep250, Pithd1, F8a,
Gm37988, Slc25a53, Cfap61, Snx27, Tmem117, Btf3l4, Mink1, Mrpl15, Kcnq1, Ptges, Adgrl2, Tm2d1, Dcaf12, Pik3r4, Ncmap, Zfand6, Amer2, Tesmin, Fcf1, Triap1, Taf1a, Pfn2, Mtmr7, Pnn, Xrcc2,
Tent4b, Wsb1, 9230109A22Rik, Bace1, Mblac1, Epcam, Impdh2, Cdc45, C1ql1, Ralgapb, Copg2, Gpr176, Derl3, Zbtb12, Dcun1d3, Wac, Zfp607a, Mkx, Akirin2, Zfp664, Gabbr1, Chrnb2, Sec24a, Herpud1, Sucla2,
Pcdh17, Tpra1, E030030I06Rik, Ndufb4, Ivd, Shc3, Mia2, Selenoi, Mboat7, Fhad1, Ckap2l, Apoe, Mkln1, Ddx59, Fam110c, Ube2o, Neurog3, Pdk2, Map3k2, Psmc2, Rbl2, Spty2d1, Gm14412, Fuca2, Dzip3,
Sf3a2, Glt28d2, Erg28, Bdp1, Lsm8, Coa6, Rnf11, Ric8b, Smap1, Gsk3b, Rps13, Ggact, Thbs1, Slc38a3, Dlx1, Ptcd3, Nrip1, Zfp369, Jup, Zfp532, Magt1, Tcea3, Mark4, Ankrd35, Eif4g2,
Myc, Top1, Kdelr2, Zfp512, Slc2a4, Arhgap27, Ugcg, Rer1, Insl6, Naa35, Laptm5, Rps29, Cnih2, Mfsd6l, Zfp493, Pgs1, Tomm40, Sptb, Zfp672, Dcps, Kntc1, Zbtb43, Angel1, Gga3, Chmp4c,
Rnf20, Cdc23, Izumo1, Nucb2, Twf2, Cnnm1, Atp5mc3, Prkaa2, Slc66a1, Fah, Bri3, Arrb1, Chpt1, Slc25a43, Dlgap4, Fstl5, Bend4, Pde6d, Cnot3, Mak, Ralgapa2, Itpr1, Commd6, Actr5, Tubb2a,
Cers5, Pcnx3, Camta2, Mepce, Arl4d, Rpl9, Bcl2l15, Eif5b, Poln, Tyw2, Dock5, Ark2n, Gm11627, Cdk1, Slc44a3, Coxfa4l3, Spsb1, AI987944, Fbln1, Atg101, Atp6v0b, Fam171b, Gsk3a, Adam10, Mpg,
Mrps30, Cyb5rl, Ndufa1, Mtnap1, Vps52, Chst15, Mllt11, Oasl2, Tex264, Usp39, Hnrnpll, Ubfd1, Vma21, Zscan10, Gna11, Dgkd, Ikzf2, Fzd7, Tssc4, Gpatch2, Sptlc1, Igfbp3, Akap1, Cacfd1, Gclm,
Vcpkmt, Prkcz, Nfatc2, Rnf169, Rpn1, Cdk9, Fmc1, Med10, Wdr45b, Mast2, Rnmt, Cd63, Zfp882, Orc4, Prx, Sema6d, Rasl11a, Meltf, Duox2, Tmem232, Tpcn1, Fbxl16, Spidr, Mynn, Tent2,
Gm9925, Suv39h1, Tmem128, Eif4a2, Selenoo, Tpd52, Elp3, Frg1, Chpf, Gm14325, Acvrl1, Brf2, Lcmt2, Vps11, Il3ra, Ppil3, Zfp617, Pxt1, Dck, Ttc16, Sdf4, Gak, Fbl, Cnot9, Csnk2a1,
Trappc2, Slc6a8, Slc9d1, Cop1, Nr3c2, Tpd52l2, Pxdc1, Mtfr2, Tango6, Ogfod1, Arhgap21, Pigh, Rdh10, Gemin5, Map9, Pex26, Armh3, Atl2, Dyrk2, Or7g26, Slc35e1, Hspa9, Ypel1, Gm42688, Pcdhga11,
Ddx19a, Trpc7, Mrpl43, Tmem259, Tpt1, Lmnb2, Liph, Smim20, Sugct, Kif24, Rnf13, Nudt21, Hlf, Apaf1, Mdk, Rab43, Cxcl10, Gmfb, Ssr2, Rangap1, Eif3e, Fnip2, Pitpnm2, Commd5, Rtf1,
Cdc37, Scfd2, Top3a, Gpr62, Ppp4r3a, Apex1, Acot13, Igfbpl1, Olig3, Crip1, Hook3, Bcor, Fgd3, Cbfb, Dnmt3b, Hsd17b4, Rab3d, Ccp110, Paf1, Ahsa1, Rab8a, Gstp1, Zfp661, Sde2, Ssh1,
Scrt1, Ints14, Cisd3, Btbd10, H1f4, Spata2, Luc7l, H2ac23, Zdhhc18, Gatc, Fam133b, Dad1, Pold3, Nup35, Mkrn3, Slc6a6, Ang, Cxcl14, Bola3, Pcyox1, Ier5l, Them6, Myl6b, Ttyh2, Dynll1,
Ddhd1, Shfl, Fads2, Rpl18, Secisbp2, Commd10, Ikbke, Alyref2, Cmss1, Zfp280b, Tmem177, Dnm3, Fkbp14, Cplane1, Slc16a13, Fastkd5, Aamdc, Fkbp15, Pafah1b3, Wdr5b, Nup107, Tmem80, Ogdhl, Cluh, Kpna6,
Immp2l, Nsmce2, Phf14, Ppp1r7, Rpusd2, Uqcrb, Zfp318, Enah, Trim65, Elmo2, Egfl7, Uvssa, Tbl3, Slc30a9, Zng1, Fscn1, Atp8b2, Bdh2, Rbfox2, Rhbdf2, Asgr1, Terf1, Dcaf13, Adipor1, Tssk6,
Stk4, Oard1, Rpl22, Cdh3, Spryd7, Vmn2r100, Smyd2, Sirt2, Ank2, Magi3, Trim41, Cmc1, Cuedc1, Zfp874a, Haus6, Mapda, Mypop, Gm9758, Pias3, Tex30, Rrm2b, Fbxo28, Fra10ac1, Ppp1r12a, Myzap,
Phlda3, Coa5, Wdr77, Cdx1, Tjp2, Map4k4, Tecpr1, Tmub2, Edem1, Nxph4, Trrap, Sdcbp, Hsf2, Gm20517, Tfb1m, Tbcb, Bst2, Ofd1, Kctd18, Cep128, Thnsl1, Clec2g, Mbd6, Zbtb17, Cenpx,
Usp8, Rnf44, Bicdl1, Hnrnpr, Slc9a1, Cfap251, Farsb, Slc2a8, Mrto4, Cst3, Emb, Ube2j1, Rbks, Rbbp9, Tet1, Atrnl1, Spred3, Naxd, Bri3bp, Zfp119a, Pcdhb18, Slf2, Rad51, Fbxo6, Bcl9l,
Dact3, Lsm3, Nsa2, Kpna2, Inpp4a, Lrrfip2, Sirt6, Gm11168, Rad9a, Pla2g12a, Irf1, Calcoco1, Gm21981, Steap1, Lmntd1, Psen2, Plekhg5, Lrrc46, Rsl1d1, Lysmd3, Anp32e, Ccn2, Plekhj1, Exd2, Entpd6,
Zfp758, Gpr137c, Nradd, Rpl10a, Haus5, Map7d1, Lpgat1, Pus7l, Gpatch1, Parvb, Pcbd1, Thrap3, Iqcg, Gm49342, Slc39a9, Capn2, Rab3gap2, Ddx11, Tle6, Mif, Tmsb4x, Cep57l1, Cnnm4, Ankrd16, Ubr4,
Trip11, Gm28036, Vbp1, Gm13283, Pwp1, Pnpt1, Fam151b, Fsd1, Osbpl7, Rbm39, Atp6v1d, Ndufaf4, Tmem102, Tmem65, Rrh, Myh9, Foxc2, Cyp2g1, Ube2w, Trip6, Bbs9, Ccdc57, Atg4a, Sap30l, Hhat,
Pigq, Psmd11, Psmb4, Tbccd1, Tas1r1, Tbx18, Fam72a, Micu2, Dmrta2, Arfip1, St7l, Bmp8a, Tmem37, 1700020L13Rik, Epb41l1, Setx, Isy1, Usp38, L2hgdh, Iah1, Cdc5l, Mmp11, Mif4gd, Atp2b4, Arhgap8,
Prrc2c, Knstrn, Srgap2, Lrrc3, Ccndbp1, Uba2, Cxadr, S1pr1, Slmap, Ctdnep1, Fam168b, Sbf1, Cops5, Mkks, Ndor1, Rpl37a, Edf1, Yipf1, Cpz, Mtnd2, Bccip, Nudt13, Myef2, Brms1l, Ilf3,
Ppm1e, Grep1, Vps26b, Mtmr11, Pld2, Bcas2, Ankrd52, Sumf2, A330017A19Rik, Pxmp2, Usp29, Syce1, Plscr3, Tns2, Cbll1, Nup188, Gm42674, Nf1, Tacstd2, Klhl38, Ube4a, Zdhhc12, Phospho2, Rprd1b, H2az1,
Slc9a2, Serpini1, Pik3cg, Samtor, Wwtr1, Rps6ka5, C730034F03Rik, Epn2, Yju2b, Cd55, Cul4a, Tgfb1, Rpl24, 1810062G17Rik, Keap1, Chid1, Crocc, Cyth2, Exoc2, Sp100, Hist1h2ap, Gm10549, Gabpb2, Ppif, Etl4,
Mrps23, Tysnd1, Hmgn5, Dkc1, Gm43720, Gbp4, Mocs3, Insm1, Hacl1, Kdm3b, Aar2, Trpv2, Ten1, Pnpla7, Fmnl1, Uqcc4, Rhobtb2, Nacc1, Pisd, Ctxn1, D630036H23Rik, Zdhhc4, Nnt, Gm3739, Tmem169,
Usp21, Aqp5, Mrc1, Nt5dc1, Ctnnb1, Ilf2, Nae1, Pip5kl1, Mrpl19, Cacnb2, Tmem53, Snrpg, Ap5b1, Cd320, Zfp984, Cep152, Ankrd37, Srsf2, Wwp2, Psma4, Rnf139, Itgb1, Zfp738, Mtln, Uqcrc2,
Gnmt, Tpp2, Metrnl, Rad51b, Grpel1, Zp3, Ankrd29, Apobec3, Tufm, Bpnt2, Tcerg1, Gm42957, Gm21974, Mrtfb, Tbc1d2, Als2cl, Drc3, Gab2, Zfp248, Syne1, Pld3, Des, Cacnb3, Ikbkb, Prpf38a,
Fam8a1, Zdhhc6, Atf2, Dnpep, Htr1d, H2ac13, Cox10, Zim1, Fgf4, Septin1, Map2k7, Ckmt1, Aplf, Nif3l1, Tnk1, Mms22l, Cpsf1, Gpr107, Serhl, Zfp91, Plpp5, Rad54l2, Mrpl41, Gramd1b, Cage1,
Rac3, Chd5, Dhrs4, Gorasp1, St3gal3, Chmp7, Nup93, Btaf1, D930020B18Rik, Zfp58, Vps8, Ddx50, Ndufa13, Fzd6, Wfdc2, Cenpp, Abcc4, Itpr3, Pfkfb2, Asxl2, Fat1, Sfn, Bet1, Frat1, Nr4a3,
Lman1, Tomm7, Pip4k2c, Orc1, Zfyve9, Dnttip1, Npc1, Gmppb, Cep19, Nynrin, Itgb1bp1, Zdhhc7, Cnih1, Zfp446, Rnaseh2b, Cdk2ap1, Gaa, Lrrc18, Hgsnat, Kif21b, Stt3a, Kif5c, Polg, Syn3, Cpped1,
Stard9, Mthfd1, Smarcal1, Sema3g, Slc30a3, Krt86, Npsr1, Pcdhb11, Ran, Adamts8, Plekhf1, Flvcr2, Selenoh, Rbms2, Kif16b, Ccdc77, Myadml2, Pdpk1, Atp7b, Tcea1, Mettl22, Dazap2, Tmem242, Dxo, Gucd1,
Ptprn2, Gm10720, Rab33b, Trpm4, Lhfpl7, Cmas, Ncf2, Ky, Klc2, Slc1a1, Tln2, Tmeff2, Sart3, Sart1, Syngr4, Pola2, Mtif3, Zmym6, Lrrc49, Plekha1, Arid2, Gem, Tpmt, Eeig1, Scamp1,
Cep76, Tyro3, H2bc22, Ifi30, Mtss2, Cul2, Pcdhgb7, Atg4d, Junb, Eftud2, Letmd1, Mtrr, H2ac6, Efcab12, Gm20431, Cyth1, St3gal5, Ppp1r14d, Tbpl1, Galr3, Patz1, Samhd1, Cabp1, Sub1, St8sia3,
Sp8, Pomt1, Cpsf4, AA474408, Ccar2, Mettl16, Ppil2, Itpka, Pias1, Cd68, Slc10a7, Wdr41, Snx21, Ufl1, 6820408C15Rik, Tbc1d4, Fbxl5, Sf3a3, Mical1, Kbtbd6, Maml1, Lrch1, Zfp462, Adat3, Spata2l,
Dbp, Slc60a1, Fem1al, Mrpl49, Ptprj, Golga5, Isg20l2, Ctnnbl1, Gba2, Hnrnpm, H2-Q4, Il2rb, Napb, Galk2, Iqgap2, Gtf2h2, Metap2, Zfp395, Rps11, Ovol2, Klf10, Ppp1r21, Aldh18a1, Klf9, Ehf,
Slco4a1, Aco2, Eogt, Brca1, Radil, Bahcc1, Med31, Anapc1, Ttc7, Dner, Uhrf2, Dsp, Lbhd1, Dap, Crtc3, Atp5pf, Drg1, Fcho2, Tcf24, Snrnp40, Laptm4b, Moap1, Eif2b5, Scly, Kyat1,
Fbrsl1, Mzt2, Kmt5a, Slc68a1, Nrbp1, Fam117b, Zfp292, Gprasp1, Eif3l, Ubxn7, Nup85, Ccdc192, Ptpre, Pxn, Taf10, Amz1, Abca13, Ltbp2, Ddx21, Dapk3, Lsp1, Rfxap, Zfp456, Gpr157, Prelid1,
Prr11, Ube2j2, Klhdc10, Tbc1d1, Piezo1, Mylk, Trip13, Rnf25, Pip5k1a, Trpv4, Gsto2, Gm6034, Dtwd1, Oaz1, Exoc5, Sulf2, Fis1, Gm20390, Taf7l, Chka, Ap4e1, Riok2, Ptprm, Ctla2b, Snx25,
Zfp982, Depdc5, Srp9, Smim19, Arhgap33, Gps2, Lgr6, Uqcr10, Timm22, Sord, Nsl1, Itgb3bp, Traf4, Vars1, Ccna2, Hoxc6, Dhx38, Ksr2, Set, Trim32, Syt7, Lsm12, Slc25a27, Raver1, Tmem63b,
Puf60, Shq1, Mrpl39, Mthfr, Aen, Lta4h, Pnpla3, Ada, Xpot, Rfwd3, Megf10, Pin1, Abl1, Gspt1, Mgst1, Wnk1, Zbed6, Mon1b, Lrch4, Tmem144, Pum3, Osgin2, Krt18, Nampt, Zbtb46,
Med27, Cdca7, 6430548M08Rik, Prps1, Cnpy3, Krtap19-3, Pold4, Iars2, Thbd, Phldb3, Spo11, Zfp668, Ier2, Cbx5, Tmem14c, Gtpbp10, Fut4, Snapc5, Pelp1, Otud3, Cilk1, Gjb3, Tmem87a, Msl2, Lix1,
Bloc1s4, Hoxb2, Tdrd7, Urgcp, Derl1, Dnajc15, 1810024B03Rik, Golga3, Mlh1, Spata6l, Cep162, Depdc1b, Jmjd4, Dzip1, H2bc21, Zfp276, Calr3, Arsa, Pet117, Rhoa, Pus10, Ftl1, Nsmce4a, Msh2, Kifap3,
Aldh1b1, Hgh1, Zpbp2, Cd2bp2, Twsg1, Gtpbp1, Plxnd1, Epha7, Nmt1, Otub1, Acin1, BB014433, Hirip3, Abhd4, Spout1, Ccdc163, Cdip1, Mapre1, Psmb1, Pabpn1, Esco2, Lrrn4cl, Spp1, Actn4, Stx8,
Eif5, Ppic, Proca1, Suclg1, Rpl31, Aldh6a1, Tom1, Atxn1l, Nudcd2, Zscan26, Rab40c, Cfap36, Hyi, Mcm2, Klhl26, Rtcb, Cfap100, Lrrc47, Npas1, Irgm1, Ythdf1, Abcc1, Nfrkb, Tns3, Ndufs6,
Acyp1, Tex15, Lrrc27, Sez6l2, H2-Eb2, Cenpn, Maf1, Cebpzos, Wdr59, Grsf1, Snrpc, Ppp1r1a, Clk4, Zfp386, Ocrl, Dennd2b, Ppfia1, Acer3, Nup58, Fam161b, Eif1a, Tm9sf1, Evl, Mcmbp, Oxnad1,
Rrp15, 4930558K02Rik, Nufip1, Alas1, Hspa13, Gm26965, Wwc1, Mrpl35, Zfp1006, Fmn1, Naa15, Kpna4, Mbip, Arhgef16, Tulp2, Rpa3, Mipol1, Clec4g, Vil1, Got2, Zup1, Atp13a1, Or8u8, A530016L24Rik, Cfap210,
Phf3, Srebf2, Tbck, Asrgl1, Gm2a, Exosc5, Ampd2, Rpl17, Shcbp1l, Ano8, Jpt1, Snx6, Uqcc2, Umad1, Rcan1, Tcn2, Acaa1b, Fam222b, Spcs3, Lhx4, Kalrn, Ttc9b, Plagl2, Psmb2, Psmd14,
Igh-VJ558, Mfap1b, Cox7a2, Egr3, Arl3, Thap7, Rps3a1, Fstl3, Gm12258, Dync1h1, Ncbp2, Taf3, Wdr48, Kdsr, Fbxw17, Ssrp1, Zbtb11, Toe1, Ehbp1, Lpin2, Tbc1d22a, Fbxo36, Poc1b, Capn10, Pten,
Lrrc78, Col26a1, Xylt2, Gpc4, Ctsl, Anks1, Sidt2, Pdlim3, Slc7a6os, Pbx1, Txnl1, Pcnx4, Gscdt, Trmt61a, Polr3g, Txnl4b, Rad1, Klhdc2, Mrgbp, Nol7, Zcchc7, Etnk1, Sirt4, Folr1, Lrrc40,
Mta3, Pigp, Rufy3, Trmt11, Pcsk4, Rrm2, Mims2, Stk25, Dpm2, Med15, Snap29, Dynlt1, Tchp, Eif1ad, Skp1, Ap1b1, Zfp568, Ubxn1, Slc35b3, Clhc1, Edem2, Ccdc17, Kifc1, Slc35b1, Rab11fip4,
Septin9, Kdm3a, Srd5a1, Edn1, Rab39a, Malt1, Glb1, Map1lc3a, Cstdc2, Irak1, Rint1, Megf8, Igf2bp1, Ssna1, Nup155, Ndufc1, Nufip2, Cenpf, Zdbf2, Trpv5, Gnb1, Fiz1, Impdh1, Stpg1, Gas1,
Slc15a3, Armh1, Nos1ap, Cog5, Aqr, B4galt5, Pidd1, Selenop, Cdkn2b, Sec11c, Ppp1r16b, Ski, Emc6, Slc25a26, Hapln4, Arl8b, Tfdp2, Ccser1, Hdac5, Iqgap1, Cttnbp2, Slc27a2, Slc22a15, Ninl, Nmnat2,
Trim69, Ulk3, Lamtor5, Rfxank, Ier3ip1, Gigyf2, Cd3d, Ccdc174, Slc16a5, Cdca8, Fam161a, Lss, Abcf2, Scg2, Tma7, Dnai7, Klhl10, Calb2, Pcsk7, Zfp646, Tmem164, Nusap1, Gadd45g, Cfap54, Spns2,
Phactr4, Pole, Nav3, Pot1a, Gab1, Abcb10, Ckb, Xrcc1, Tsen34, Ik, Fbxo47, Pgm2, Rab13, Plekhg2, Ubr5, Rnf14, Zfp947, Ildr2, Epo, Psd4, Tnfrsf10b, Wif1, Fam221a, Slc15a5, Ipo11,
Snx32, Inka1, Zcrb1, Pigyl, Cyp7b1, Gatd1, Pax9, Edar, Nek3, Enkd1, Sbsn, Zfp64, Akr1a1, Trim35, Rnf149, Prdm1, Prss36, Pfdn4, Ehmt1, Rsph4a, Abitram, Aplp2, Sptlc2, Ercc3, Pcdha3,
Jtb, Cmc4, Ino80d, Dstyk, Sspo, Pole2, Ncaph, Clic4, Rab6a, Ptch1, Zfp7, Pfkp, Sbno2, Srxn1, Cgn, Zfp740, Copa, Azi2, Pcdha12, Gphr, Mars2, Aurkb, Efcab7, Ecm1, Ago1,
Oscp1, Rpe, E2f5, N4bp2l2, Mprip, Hnrnpl, Slc30a10, Wdr19, Trim14, Camk1d, AW554918, Hnrnpdl, Alg10, Prkag1, Dpy30, Sack1d, Vps13d, Sae1, Slc38a8, Npc2, Atp6v1g2, Uba5, 2200002D01Rik, Cars1, Nr1h2,
Bst1, Rbfox3, Napepld, Mknk1, Sox4, Meaf6, Kif3a, Zc2hc1c, Hacd1, 4930550C14Rik, Dpm1, Irf6, Nek4, R3hcc1, Ell3, Plpp7, Gm527, Elf5, Ube2v1, Gemin2, Hspb6, Kbtbd4, Erlin1, Pts, 2700049A03Rik,
Tvp23a, Polr2c, Apex2, Tmem245, Thsd4, Wbp11, Dzip1l, Usp49, Scarb2, Mindy2, Vgll3, Ets2, C1qbp, Pitrm1, Akain1, Saraf, Bmyc, Ccnk, Sall4, Dll3, Prkcsh, Celsr2, Rpl36, Pabpc1, Lemd1,
Arid5a, Plekhh3, Glrx5, Usp2, Unk, Gnb1l, Naxe, Fastk, Scaf1, Pik3c3, Nvl, Rps6ka1, Dars1, Tmem39b, Med1, C1qtnf4, Alkbh3, Pebp1, Gm14408, Mff, Pik3cb, Trim44, Kif26a, Clic5, Ube3a,
Adgrb2, Ppil6, Cln3, Mettl25b, Cyp1b1, Prdx5, Mob4, Lpcat3, Ttll4, Zbtb14, Commd4, Rtn3, A2m, Wdr6, H2az2, Lamb1, Sike1, Ripply1, Zfp938, Atp5f1a, Ahsa2, Tctn1, Mrps7, Tmem126b, Tmem154,
5730507C01Rik, M6pr, Tfdp1, Ccnc, Nlrx1, Mllt10, Herc2, Ube3c, Ccdc90b, Ifitm1, 1600014C23Rik, Mrps6, Smarcd2, Eif2s1, Rpl32, Prima1, Tuft1, Amer3, Nsd3, Vnn1, Ssbp2, Fgfr4, Foxn2, Arf1, P2rx7,
Ranbp3, Zfp142, Nop10, Mtrf1l, Ptpru, Nucks1, Scaf4, Bfsp1, Cenpt, Pbld2, 4933424G06Rik, Eny2, Mat2a, Ptp4a3, Ankmy1, Crkl, Fgfbp1, Rit1, Dlg5, Dbt, Zfp606, Ppm1h, Tfpi, Psme4, Pef1,
Klf13, Supt20, Ly6g6e, Flad1, Rab27a, Rmdn1, Lmbr1, Trappc13, Nudc, Pigu, Smpd3, Syne3, Rfesd, 2410137M14Rik, Qars1, Dpf1, Ift20, Usp31, Asb1, Tmem63a, Smim11, Antkmt, Jakmip1, Scnn1g, Palld,
Bcam, Mlx, Fbxo45, Hdgf, Suds3, Prdx2, Terf2ip, Tsr1, Tmem106b, Tmem209, Psme3ip1, Brms1, Atp6v0e, Zfp715, Armcx4, Zfp707, Pfkfb1, Cox7a2l, Kansl2, Snap47, Pnpo, Ift172, Mllt3, Gpank1, Zfyve1,
Lurap1l, Rec8, Optn, Gtf2h3, Adam33, Ctnna3, Tnfrsf19, Plch1, Adam23, Vps16, Ncald, Efhd2, Iqch, Atp5pd, Crhr2, Ube2d2a, Tnpo1, Acaca, Fem1c, Lmo4, Snrnp35, Hexd, Tert, Rbbp8, Cald1,
Trmt2a, Cirbp, Rsrc2, Gm43552, Ptprs, Hsp90ab1, Hrob, Sod2, Ctsa, Pafah1b2, Ift22, Atg16l2, Eef1akmt2, Rab18, Ccdc92b, Sumo1, Orai3, Rarg, Znrf3, Dnah14, Stk11ip, Mpzl1, Vkorc1, Camkmt, Leprot,
Cables2, Mbtps2, Chadl, Sdr39u1, Dnajb2, Mrpl42, Gm3336, Tmem240, Rps9, Alg3, Etf1, Polr1a, Pwwp3a, Rbl1, Bloc1s6, Bloc1s2, Pds5a, Trmu, Etv6, Zbtb7a, Zfp93, Dop1a, Tfeb, Inpp5k, Got1,
Npr1, Hook1, Gabarapl1, 9530068E07Rik, Lonp1, Ube2b, Larp4, Fastkd1, Tmem54, Rp2, Stk38l, Cep85, Wapl, Errfi1, Mov10, Zfp13, Rpf2, Zfp146, Derpc, Herpud2, Kpna3, Pnpla8, Recql4, Fbxo15, Rpusd3,
Abhd18, Chmp1a, Slc25a45, Snrpe, Thtpa, Txndc9, Trim23, Ubald1, Tpd52l1, Cdk17, Ppfibp1, Cdkl3, Cep295, Hoxc13, Zkscan16, Ogg1, Lig4, Spats1, Fam20b, Kcna7, Ppia, Ankmy2, Cyhr1, Rexo4, Pacc1,
Nop58, Sgsh, Mrps26, Dido1, Fam236d, Sec22b, Mr1, Acly, Tlcd1, E2f2, Decr1, Ttc33, Arl4c, Mrm2, Prelid3a, Rpia, Scyl2, Strada, Pnp, Lhx2, Emg1, Cdr2, Arhgap12, Fam3c, Prob1,
Rmp64, Trim71, Ccnt1, Mettl27, Ube4b, C2cd5, Itprid2, Capn8, Slain2, Rcbtb1, Sgpp1, Kdm1b, Slc40a1, Pdcd5, Cdk10, Pld6, Ptcd2, Ninj2, Fancm, Foxn3, Fkbp3, Appl1, Vmp1, Eapp, Zc3h18,
Lsm2, Acacb, Uqcc3, Ggcx, Gulp1, Vps13a, Crtc2, Cenpa, Mettl18, Mccc2, Skic8, Arhgap17, Alg13, Kcnt1, Cstf3, Agtpbp1, Sctr, Stxbp2, Zfp825, Bag5, Atp8b3, Dolk, Rnf115, Tmem41b, Sdhc,
Sema3f, Prmt3, Ormdl1, Acad10, Kcng2, Pcnx2, Nus1, Sp3, Zfp574, Utp23, Wls, Zfp560, Khsrp, Gns, Vps29, Tmem132a, Rbm19, Uqcrh, Rbm48, Cldn12, Nup42, Tapbp, Rps16, H3c1, Fam229b,
Setd1b, Hbegf, Uqcc1, Kif1c, Osbpl9, Srek1ip1, Eif3g, Prkcg, Ipo9, Fbxw8, Ocel1, Btbd8, Avpi1, Bap1, Tcf3, Zfp653, Coa7, Med6, Rps10, Slc38a2, Cpne2, Itga8, Ndufs4, Ppp1r37, Scai,
Agbl5, Tars2, Anxa4, Pop7, Sh2d4b, Fem1b, Ppp1r12c, Itga6, Dmtf1, Blvra, Ehbp1l1, Usp22, Ppp2r5d, Ppp1r9a, Dpm3, Pym1, Ppp1r35, Zfp112, Ccdc134, Zfp114, Acp3, Mafg, Zfp74, Washc5, N4bp3,
Aaas, Nedd8, Qsox1, Bax, Lrrc56, Kbtbd8, Wnt7a, Mpp7, Dnmbp, Zfp426, Fgf9, Tmem191, Pcdha1, Frat2, Nkd1, Rps19bp1, Gfer, Scnn1a, Tspan3, Eef2kmt, Slc7a7, Nes, 4833439L19Rik, Smg5, Ap2a2,
Zfp867, Creld2, Mark3, Garnl3, Zfp362, Rps21, Aldh3b2, Tusc3, Sik1, Vtcn1, Tox4, Gfm1, Dctn4, Igdcc3, Arid3a, Spc24, Gins4, Rabepk, Ptdss2, Ubr2, Ranbp10, Naa12, Cbx7, Ahdc1, Lrrc51,
Gusb, Jak3, Zfp101, Qdpr, Zfyve16, Sec23b, Dcaf17, Endog, Polr2d, Fyttd1, H2ac7, Amot, Cep44, Rrm1, Acaa1a, Timm13, Fkbp4, Glrx, Tnks2, Clcn6, Axin1, Hyal2, Bsx, Cdc73, Tspan31,
Ndufv1, Usp33, Txndc15, Slc39a14, Vezf1, Epha4, Ebag9, Kmt5b, Vps35l, Esyt1, Cdk16, Hmgn1, Tdp2, Uqcrc1, Mboat1, Atp7a, Gm28539, Slc30a2, Inhca, Hoga1, Tmtc2, Mttp, Gls2, Tmem237, Rad18,
Celf2, Men1, Parp2, Rbm4, Smo, Rpp30, Gmpr2, B3gat3, Coxfa4, Nav1, Ddx27, Irf2bpl, Lrrfip1, Tmem33, Wars1, Tcf25, Mtfr1, Crybg2, Hcrtr1, Ccnd3, Tmc6, Trbv12-2, Nppb, Dph5, Ube2n,
Grb2, Psme2, Gm14137, L3mbtl2, Prkar1b, Alg14, Prmt5, Adam19, Vill, Rerg, Ggh, Myo1c, Rc3h2, Eif2ak4, Iqce, H2ac20, Zfp712, Dnal1, Rnh1, Timp4, Ulk2, Rab31, Paqr8, Ecpas, Snrnp48,
Rnf2, Tmem107, Dnajc8, Cracdl, Rmi1, Uri1, Tent5c, Arpc3, Trim55, Dis3, Acer2, Sf3b3, Per1, Dcakd, Ndufa8, Zfp558, Rin3, Esyt2, Cenpo, Aspm, Spic, Mrps15, Septin10, Rpain, Bud31,
Fchsd2, Lamtor4, Rpl11, Ppp3r1, Cct4, Bcl10, Resf1, Cers2, Slc12a9, Med21, Chmp2b, Tbl1x, Atg16l1, Kif1b, Pank1, Slc25a51, Zcwpw1, Uchl5, Otx1, Kcp, Gpn3, Nup133, Anapc2, Ccdc150, Mycn,
Glg1, Dmac1, Perp, Ext1, Med7, Ighmbp2, Tmc4, Pex5, Cabyr, Rnf8, Tcf12, Prickle2, Ctdsp2, Becn1, Zkscan8, Cpne5, Fen1, Hey2, Pgap6, Gm28043, Gcnt2, Phkg2, Klhl17, Heatr5a, Nt5c1a,
Timm50, Csnk2b, Eif2ak3, Pop1, Nfyc, Terb1, S100a1, Emc10, Stk16, Kremen1, Smim30, Defb9, Fut10, Abcd4, Phf13, Clk1, Emp2, Smdt1, Lasp1, Caskin2, Ankrd39, Zic3, Kif11, Zbed3, Mras,
Pbrm1, Ptger3, Wipf3, Mrps10, Ppp2r2d, Fzd10, Map3k10, Ankrd44, Ddx25, Letm2, Fus, Cog8, Gfpt1, Med25, Pigz, Tlr3, Kctd10, Ppp1r3e, Farsa, Ints2, A730061H03Rik, Kxd1, Spsb4, Lrp10, Mest,
Pum1, Arfgap2, Ndufv3, Rasa1, Pcyox1l, Nr2c2ap, Vps39, Esf1, Cd274, Psmf1, Tex13b, Clcc1, Pdhb, Otop1, Fam13b, Itm2c, Nars1, N4bp1, Hoxa5, Tmem123, Fras1, Hnrnpk, Kif5b, Phf21b, Eif2ak2,
Chd4, Prmt6, Tnfrsf1a, Mrpl38, Med12l, Pramel13, Ufsp1, Rbm18, Ddx46, Lrp2bp, Wdr82, Polg2, Ndufa6, Plpp6, Chtf8, Rbm43, Tmsb10, Sfpq, B3galt6, Apool, Cdh6, Selenow, Mapt, Zswim8, Miga1,
Cacul1, Npdc1, Tctn3, Ahcy, Sf3b2, Mad2l1, Cstf1, Cdipt, Fam53b, Anxa2, Mrpl11, Dusp23, Rassf4, Fbxo7, Dsg2, Cdt1, Dnajc1, Lsmem1, Sgk3, Skp2, Tpx2, Ctbp2, Rbms1, Echdc3, Fkbp7,
Rnf123, Ankrd42, Cops7a, Man2a1, Pak1ip1, Ak6, Sugt1, Zfp511, Csnk1g3, Slc6a7, Ago4, Eif1b, Ipo4, Mdp1, Drg2, Ube2e3, Sin3b, U2af1, Kif18b, Elmo3, Gatad2b, Fchsd1, Atg3, Zbtb6, Nudt7,
Tom1l1, Ppp2r2c, Spef1l, Mrpl23, Tex2, Cab39, Atp6v0d1, Lag3, Pink1, Cmtr1, Mib1, Ptprg, Hnrnpf, Zfp1, Tcte2, Cdk5rap3, Cmklr1, Gm20518, Wbp2, Dcp1a, Map4k3, Tmed10, Mfn1, Adar, Srsf11,
Ecd, Ndufa3, Ube2t, Klf3, Spopl, Rnf145, Cops2, Snhg16, Ccdc117, Ndufaf6, Dppa5a, Srcin1, Scg3, Scamp5, Lemd2, Efl1, Phf23, Cfap44, Rxfp3, Wwox, Cdc7, B2m, R3hcc1l, Ndufv2, Prss16,
Glt6d2, Pcdh1, B3gnt2, Isoc2a, Mpp3, Fez2, Nop14, Grifin, Asphd1, Zmat4, Rab11fip3, Acbd4, Prim2, Krt222, Notch1, Ube2l6, Srrd, Slc16a6, Mageb3, Pthlh, D5Ertd579e, Wdr70, Fam185a, Gpx4, Cep78,
Aqp3, Ggps1, Ciao2a, BC048507, Zfp180, Hyls1, Zik1, Igsf9, Hmbs, Zranb3, Efhc1, Gchfr, Rybp, Psmg1, Zfp235, Rnf144b, Pom121, Senp5, Nipsnap1, Kiaa0100, Wdpcp, Nptxr, Eva1b, Mpst, Psmb8,
Ankrd1, Syngr3, Septin11, Slc39a7, Prkacb, Vti1a, Gpx3, Gramd1c, Traf3ip2, Gcn1, Spef2, Ogfrl1, Ppa1, Slc23a2, Polm, Orc6, Atp5mc2, Cpne4, Rnf130, Wdr45, Ncln, Ttc14, Tstd2, Erc2, Vrk1,
Ola1, Pcca, Mmadhc, Coa4, Pfn4, Tmem167b, Naprt, Camkk1, Zic1, Polr3d, Brat1, Timmdc1, Tbc1d24, Chchd6, Atad3a, Cipc, Tex22, Polr3f, Znhit3, Rttn, Rpl6, 2010109A12Rik, Cpe, Ddr1, Mroh1,
Borcs6, Lnpk, Zkscan5, Cks2, Alkbh7, Zfp157, Sprtn, P4ha2, S1pr2, Tmpo, Cldn6, Pgrmc2, Nfu1, Mtmr6, Wdr24, Gmip, Ncan, Ca10, Hmgb2, Snn, Cog7, Castor2, Foxh1, Rabif, Tnik,
Esyt3, Efnb3, Oas1h, Phb2, Smg1, Cdc25c, Sema6c, Ap2b1, Tomm22, Sirt7, Rtraf, Mto1, Arv1, Sorl1, Sik2, Snx2, Kbtbd7, Stk40, Dnph1, Dhx40, Gm5444, Rbm12b2, Rnf39, Baz1b, Cerkl,
Pih1d1, Fbxl15, Pafah1b1, Ppm1l, Hmg20a, Gm20715, Idh3g, Pofut1, Utp25, Pgd, Mideas, Srp19, Mettl15, Vps26a, Zfp189, Rbmx, Dennd6b, Nop9, Ndc80, Alms1, Rab5b, Slc25a12, Ldhb, Rnf181, Derl2,
Cnih3, Ormdl2, Dhrs3, Fam193b, Tmed3, Exosc3, Frrs1, Ptpn11, Tmem120a, Esco1, Zbtb22, Abraxas2, Tmem147, Rnf111, Phpt1, Dapk1, Rfx5, Bcl6b, Add3, Arfrp1, Hipk2, Cep350, Fam32a, Gtf3c5, Faf1,
Mrpl50, Cwf19l1, Gcfc2, Nup88, Drosha, Rpl23, Haus3, Arhgef1, Polr3e, Akap7, Cenpk, Ctsf, Rprm, Ank3, Atxn10, Csrnp3, Vps50, Tra2b, Gm10715, Elk3, Inpp1, Cep170b, Isyna1, Zdhhc17, Gm20449,
Serf2, Tsc22d4, Scrn2, Nutf2, Entr1, Per2, Ngrn, Rmc1, Vps53, Mgarp, Trim27, Eaf2, D930048N14Rik, Cdkn2a, 9430015G10Rik, Kctd5, Crbn, Smn1, Ttll13, Pnrc1, Foxf1, Padi4, Nsmce3, Srsf12, Rfc5,
Eif2b2, Ddx19b, Msantd2, Eef1b2, Naa25, Nagpa, Slx4ip, Muc1, Eri3, Lsm10, Tsg101, Neurl1b, Tmem266, Spart, Trappc10, Pet100, Zswim4, Tsc2, Acot7, Zbtb40, Ppp1r14a, Trex1, Rgs3, Sav1, Ywhah,
Nemp1, Ube2z, Khdrbs3, Arrb2, Abr, Hint2, Cdk20, Clptm1, Alkbh6, Ldha, Dffb, Prr23a3, Por, Mrpl12, Sipa1, Dnaja1, Herc1, Kctd6, Dhrs13, Trip12, Impa2, Zfp729b, Gm29394, Vti1b, Drc12,
Zfp622, Eif4ebp2, Ftsj1, Dusp12, Hnrnpd, Wdr12, Spry2, Exosc8, Emc7, Ppfia3, Rwdd4a, Pik3cd, Ctxn2, Atg5, Rcan3, Ccdc62, Hnrnpa0, Ccin, Nifk, Eif2d, Lrp1, Rpap3, Ncstn, Pspc1, Fos,
Bckdhb, Crcp, Srp14, Ccar1, Nefm, Mgme1, Lamc1, Tdp1, Gtf2f2, Chic2, Castor1, Rxrb, Vapa, Iws1, Axdnd1, Tmem70, Usp14, Slc39a1, Isca1, Mxd4, Sertad4, Ppp2ca, Jcad, Pcgf5, Ksr1,
Rae1, Dimt1, Scn1a, Cyp46a1, Slc41a1, Tinagl1, Atp5mf, Prkch, Ush1c, Cirsr, Commd3, Tlx3, Zbtb48, Mocs1, Syndig1l, Mrpl58, Rab36, Macrod2, B9d1, Slc12a6, Supt6, Sgtb, Snapc4, Hipk1, Hs6st1,
Zfp609, Mad2l2, Tbx20, Tsc22d1, St6galnac4, Atpaf2, Phf19, Ublcp1, Dnm1l, Pde7a, Vps35, Tada3, Ifnar1, Gm43738, Adck5, Bud23, Enpp1, Slc25a36, Txnrd1, Scamp3, Slc25a10, BC024978, Grwd1, Ash2l, Cftr,
Cdc20, Epm2aip1, Fkbp2, Kifc5b, Mthfsd, Ostf1, Atp6v1c2, Dusp28, Hoxb9, Top2b, Lrrc45, Aff1, Sh3bp5, Mcph1, Blcap, Gyg1, Zbtb25, Ccpg1, Ldah, Snx22, Dda1, Anapc15, Lima1, Rab22a, Wdr5,
Stat3, Zfp2, Ginm1, Nit1, Slc25a23, Rad23a, Bcat1, Abhd17c, Ipp, Zfp719, Mmp15, Slbp, Snrpd3, Gpn1, Coq8a, Cenpw, Fzd2, Ddx17, Ankrd22, Pkd2l2, Il4i1, Mllt1, Arhgap35, Mgat2, Aars1,
Txnl4a, Umps, Abcb8, Commd7, Adamts6, Dusp5, Plxna2, Pdgfd, Cyb5d2, Tepsin, Syn1, Upf2, Smarcc2, Sir2l1, Scarf2, Misp3, Ttll12, Rbm22, Mcm8, Ikbip, Yju2, Mob1b, Tmie, Lsm11, Zfpm1,
Abi1, Ints10, Pycr3, Ppp6r3, Il1rap, Cyb561d1, Cyfip2, Papolg, Rasgef1b, Rnf182, Usp16, Utp3, Smyd3, Ccdc83, Prr12, Adipor2, Gas2l3, Fbxo9, Bacc1, Psmb6, Gon7, Mnt, Efnb2, Ctnnd1, Stxbp5l,
Zfp84, Mkrn1, Sars2, Pfkfb4, Ccno, Ror1, Gpbp1l1, Incenp, Adamtsl4, Mturn, Wipi2, Socs6, Sirt3, Zfp442, Arhgef19, Bag6, Ccdc40, Slc14a2, Olfml2b, Utp11, L1td1, Ptbp3, Fignl1, Zc3h12c, Cdc6,
Rpl35, Psmd7, Dennd2c, Spred1, Zfp444, Pdap1, Opa1, Acsl6, Uchl1, Krit1, Zbtb26, Zfp26, Cds1, Hp1bp3, Ppargc1b, H2ac8, Zfr2, Phf20l1, Tmtc4, Nadk2, Hells, Man1b1, Kif14, Cnpy4, Troap,
Nup205, Cox14, Atp6ap2, Otulinl, Rnf213, C1rl, Pfdn2, Crebrf, Lrig2, Eif2s3x, Snx5, Otop3, Eef1akmt3, Fryl, Pex16, Galk1, Rnf225, Tedc1, Mrpl34, Sar1b, Actr8, Ddx41, Lrrc1, Amd1, Pcyt1b,
Jarid2, Gm9958, Gpc2, Zfp956, Pbdc1, Med29, Git1, Knl1, Faxc, Mtx2, Abcg2, Tmem179b, Mrpl10, Usp11, Rgl2, Ptprf, Ccdc186, Elob, Mvp, A430033K04Rik, Mrps12, Epha1, Ndufab1, Fam124a, Gpatch4,
Cert1, Rpl8, Eif3h, Comt, Noazfp, Pdxk, Aasdh, Il11ra1, Bmpr1a, Impa1, Thbs2, Dhdds, Pphln1, Gm10722, Flywch2, Yy2, Cblc, Rfc4, Mid1, Khdrbs1, Arb2a, Zfp341, Igh, Ppcs, Gltp,
Pcdh8, Pmaip1, Ptpa, Msantd1, Atrip, Slf1, Nemf, Wdr38, Paqr5, Gm12728, Lman2, Mapk8ip2, Alg5, Pde4dip, Pgpep1, Rab14, Mitd1, Phf5a, Smim33, Zfp438, Pfdn5, Prdx3, Stx5a, Kat14, Eif4e1b,
Brap, Arf3, Acp1, Rpl7l1, Cops9, Atpsckmt, Nipal3, Tgif2, Surf6, Gm5475, Itprid1, Gdf9, Zmym1, Spaca6, Lhx3, Dnaaf19, Grk4, Ddah2, Dpp6, Slx4, Chd2, Pigc, Zfp148, D630045J12Rik, Hace1,
Txlna, Speg, Cab39l, Slc25a33, Ctbp1, Ythdf3, Nme1, Gpt, Eci1, Dync2li1, Aldoc, Pla2g6, Rasgrp2, Pdlim2, Tmem258, Cox19, Relt, Gpr146, Lyst, Cdc14a, Zfp335, Eomes, Brip1, Wdr73, Cad
